# ameboidal-type cell migration

Organism: Danio rerio
Source: Gene Ontology annotations
Aspect: biological process
Evidence codes: IEA electronic annotation; IMP mutant phenotype

Cell migration that is accomplished by extension and retraction of a pseudopodium.

Genes annotated directly (1):
- wnt5b (wingless-type MMTV integration site family, member 5b): acts upstream of or within, IMP PMID:16246260

Genes annotated directly: involved in, IEA (5):
- aplnra (apelin receptor a)
- aplnrb (apelin receptor b)
- kitb (KIT proto-oncogene, receptor tyrosine kinase b)
- pdgfra (platelet-derived growth factor receptor, alpha polypeptide)
- pdgfrb (platelet-derived growth factor receptor, beta polypeptide)

Further genes annotated to more specific terms (126):
- def6a (DEF6 guanine nucleotide exchange factor a)
- amotl2b (angiomotin like 2b)
- cdh31 (cadherin 31)
- amotl1 (angiomotin like 1)
- wnt2 (wingless-type MMTV integration site family member 2)
- acvr2aa (activin A receptor type 2Aa)
- amot (angiomotin)
- tbx2b (T-box transcription factor 2b)
- apln (apelin)
- cdh30 (cadherin 30)
- psenen (presenilin enhancer, gamma-secretase subunit)
- lrp5 (low density lipoprotein receptor-related protein 5)
- mapkap1 (MAPK associated protein 1)
- wnt8a (wingless-type MMTV integration site family, member 8a)
- sema3e (sema domain, immunoglobulin domain (Ig), short basic domain, secreted, (semaphorin) 3E)
- megf8 (multiple EGF-like-domains 8)
- lzts2a (leucine zipper, putative tumor suppressor 2a)
- s1pr2 (sphingosine-1-phosphate receptor 2)
- ryk (receptor like tyrosine kinase)
- glrx2 (glutaredoxin 2)
- nrarpa (NOTCH regulated ankyrin repeat protein a)
- colec11 (collectin subfamily member 11)
- rhoab (ras homolog gene family, member Ab)
- s1pr3b (sphingosine-1-phosphate receptor 3b)
- ptges (prostaglandin E synthase)
- fbln1 (fibulin 1)
- tncb (tenascin Cb)
- atp6v0a1a (ATPase H+ transporting V0 subunit a1a)
- gdnfa (glial cell derived neurotrophic factor a)
- chrd (chordin)
- ocrl (OCRL inositol polyphosphate-5-phosphatase)
- s1pr1 (sphingosine-1-phosphate receptor 1)
- apela (apelin receptor early endogenous ligand)
- alx1 (ALX homeobox 1)
- acvr1l (activin A receptor, type 1 like)
- pdgfaa (platelet-derived growth factor alpha polypeptide a)
- wdr11 (WD repeat domain 11)
- efna5b (ephrin A5b)
- foxd3 (forkhead box D3)
- zbtb4 (zinc finger and BTB domain containing 4)
- bace2 (beta-secretase 2)
- smad5 (SMAD family member 5)
- si:busm1-71b9.3 (si:busm1-71b9.3)
- hdac4 (histone deacetylase 4)
- cdh2 (cadherin 2, type 1, N-cadherin (neuronal))
- alx3 (ALX homeobox 3)
- prkci (protein kinase C, iota)
- erbb3b (erb-b2 receptor tyrosine kinase 3b)
- krt18a.1 (keratin 18a, tandem duplicate 1)
- gpc3 (glypican 3)
- eomesa (eomesodermin homolog a)
- hmgcrb (3-hydroxy-3-methylglutaryl-CoA reductase b)
- rax (retina and anterior neural fold homeobox)
- wnt11f2 (wnt 11, family member 2)
- phactr4a (phosphatase and actin regulator 4a)
- mmp17b (matrix metallopeptidase 17b)
- cdh1 (cadherin 1, type 1, E-cadherin (epithelial))
- ltk (leukocyte receptor tyrosine kinase)
- ovol1a (ovo-like zinc finger 1a)
- phactr4b (phosphatase and actin regulator 4b)
- radil (Ras association and DIL domains)
- pard3ab (par-3 family cell polarity regulator alpha, b)
- chd8 (chromodomain helicase DNA binding protein 8)
- nrp1a (neuropilin 1a)
- nusap1 (nucleolar and spindle associated protein 1)
- tns1b (tensin 1b)
- coro1ca (coronin 1Ca)
- foxc1a (forkhead box C1a)
- foxc1b (forkhead box C1b)
- wnt4 (wingless-type MMTV integration site family, member 4)
- slc39a6 (solute carrier family 39 member 6)
- zfhx4 (zinc finger homeobox 4)
- stat3 (signal transducer and activator of transcription 3 (acute-phase response factor))
- zmp:0000000625 (zmp:0000000625)
- fn1a (fibronectin 1a)
- dscama (DS cell adhesion molecule a)
- pals1a (protein associated with LIN7 1, MAGUK p55 family member a)
- sema3aa (sema domain, immunoglobulin domain (Ig), short basic domain, secreted, (semaphorin) 3Aa)
- foxe1 (forkhead box E1)
- epha3 (eph receptor A3)
- sema3c (sema domain, immunoglobulin domain (Ig), short basic domain, secreted, (semaphorin) 3C)
- kcnj13 (potassium inwardly rectifying channel subfamily J member 13)
- apoc1 (apolipoprotein C1)
- lpp (LIM domain containing preferred translocation partner in lipoma)
- chd7 (chromodomain helicase DNA binding protein 7)
- col18a1a (collagen type XVIII alpha 1 chain a)
- vangl2 (VANGL planar cell polarity protein 2)
- diaph2 (diaphanous related formin 2)
- esrra (estrogen related receptor alpha)
- capzb (capping actin protein of muscle Z-line subunit beta)
- pak1 (p21 protein (Cdc42/Rac)-activated kinase 1)
- sema3ab (sema domain, immunoglobulin domain (Ig), short basic domain, secreted, (semaphorin) 3Ab)
- rock2a (rho-associated, coiled-coil containing protein kinase 2a)
- celsr1a (cadherin EGF LAG seven-pass G-type receptor 1a)
- ptger4a (prostaglandin E receptor 4 (subtype EP4) a)
- cdh28 (cadherin 28)
- cdh13 (cadherin 13, H-cadherin (heart))
- sema3d (sema domain, immunoglobulin domain (Ig), short basic domain, secreted, (semaphorin) 3D)
- prickle1b (prickle homolog 1b)
- foxh1 (forkhead box H1)
- zeb2a (zinc finger E-box binding homeobox 2a)
- tbx1 (T-box transcription factor 1)
- cdh15 (cadherin 15, type 1, M-cadherin (myotubule))
- rcc2 (regulator of chromosome condensation 2)
- krt8 (keratin 8)
- pcdh18a (protocadherin 18a)
- b4galt1 (beta-1,4-galactosyltransferase 1)
- lmln (leishmanolysin like peptidase)
- git2a (GIT ArfGAP 2a)
- bcl2l16 (BCL2 like 16)
- pax6b (paired box 6b)
- cep41 (centrosomal protein 41)
- csf1ra (colony stimulating factor 1 receptor, a)
- amotl2a (angiomotin like 2a)
- lef1 (lymphoid enhancer binding factor 1)
- celsr1b (cadherin EGF LAG seven-pass G-type receptor 1b)
- ttc8 (tetratricopeptide repeat domain 8)
- ankrd6b (ankyrin repeat domain 6b)
- si:dkey-30c15.12 (si:dkey-30c15.12)
- kita (KIT proto-oncogene, receptor tyrosine kinase a)
- masp1 (MBL associated serine protease 1)
- hmcn2 (hemicentin 2)
- rab11fip2 (RAB11 family interacting protein 2 (class I))
- ezrb (ezrin b)
- churc1 (churchill domain containing 1)
- mks1 (MKS transition zone complex subunit 1)

Identifier: GO:0001667
Synonyms: ameboid cell migration; amoeboid cell migration; amoeboidal cell migration
Parent terms: is a cell migration
Child terms with annotated genes: establishment of cell polarity involved in ameboidal cell migration (5); mesodermal cell migration (11); epithelial cell migration (7); fibroblast migration (1); cell migration involved in gastrulation (59); mesenchymal cell migration (58)
